PMC7395689 F1
Homo sapiens, Enrichr library PFOCR Pathways 2023

Study: PMC7395689
Set type: genes read from a pathway figure of a published paper
Resource: https://pfocr.wikipathways.org/

Genes (10):
- CCL12
- CCL2 (C-C motif chemokine ligand 2)
- CXCL16 (C-X-C motif chemokine ligand 16)
- MMP2 (matrix metallopeptidase 2)
- MMP9 (matrix metallopeptidase 9)
- MTOR (mechanistic target of rapamycin kinase)
- RUNX2 (RUNX family transcription factor 2)
- SAMD5 (sterile alpha motif domain containing 5)
- SPARC (secreted protein acidic and cysteine rich)
- SRC (SRC proto-oncogene, non-receptor tyrosine kinase)
